Organism: Homo sapiens
Source: Harmonizome dataset GO Molecular Function Annotations 2015
Set type: molecular function

Genes (25):
- ADD1 (adducin 1)
- ADD2 (adducin 2)
- ANK1 (ankyrin 1)
- ANK2 (ankyrin 2)
- ANK3 (ankyrin 3)
- CAMSAP1 (calmodulin regulated spectrin associated protein 1)
- DCTN2 (dynactin subunit 2)
- DMTN (dematin actin binding protein)
- DYNC1I1 (dynein cytoplasmic 1 intermediate chain 1)
- EPB41 (erythrocyte membrane protein band 4.1)
- GNB1 (G protein subunit beta 1)
- GNB3 (G protein subunit beta 3)
- KIF3A (kinesin family member 3A)
- MYO10 (myosin X)
- MYO7A (myosin VIIA)
- NPHS1 (NPHS1 adhesion molecule, nephrin)
- PDE6G (phosphodiesterase 6G)
- PTPRN (protein tyrosine phosphatase receptor type N)
- RHO (rhodopsin)
- SLC26A5 (solute carrier family 26 member 5)
- SPTAN1 (spectrin alpha, non-erythrocytic 1)
- SPTBN4 (spectrin beta, non-erythrocytic 4)
- SPTBN5 (spectrin beta, non-erythrocytic 5)
- USH1C (USH1 protein network component harmonin)
- USH1G (USH1 protein network component sans)

Set: spectrin binding
Interacting selectively and non-covalently with spectrin, a protein that is the major constituent of the erythrocyte cytoskeletal network. It associates with band 4.1 (see band protein) and actin to form the cytoskeletal superstructure of the erythrocyte plasma membrane. It is composed of nonhomologous chains, alpha and beta, which aggregate side-to-side in an antiparallel fashion to form dimers, tetramers, and higher polymers. (Gene Ontology, GO_0030507)
Link: http://amigo.geneontology.org/amigo/term/GO:0030507
